Gene list: Sulfide
Species: Homo sapiens
Database: Harmonizome dataset HMDB Metabolites of Enzymes
Description: Any sulfur molecular entity that involves either covalently bonded or anionic sulfur. (Chemical Entities of Biological Interest Ontology, CHEBI_26822)
Link: http://www.hmdb.ca/metabolites/HMDB00598
Set type: metabolite
Association: protein-metabolite associations by manual literature curation
Measurement: association by literature curation

Genes (43):
- ACO1 (aconitase 1)
- ACO2 (aconitase 2)
- COXFA4 (cytochrome c oxidase associated subunit FA4)
- COXFA4L2 (cytochrome c oxidase hypoxia associated subunit FA4L2)
- ETFDH (electron transfer flavoprotein dehydrogenase)
- FMO3 (flavin containing dimethylaniline monoxygenase 3)
- LIAS (lipoic acid synthetase)
- NDUFA1 (NADH:ubiquinone oxidoreductase subunit A1)
- NDUFA10 (NADH:ubiquinone oxidoreductase subunit A10)
- NDUFA11 (NADH:ubiquinone oxidoreductase subunit A11)
- NDUFA12 (NADH:ubiquinone oxidoreductase subunit A12)
- NDUFA13 (NADH:ubiquinone oxidoreductase subunit A13)
- NDUFA2 (NADH:ubiquinone oxidoreductase subunit A2)
- NDUFA3 (NADH:ubiquinone oxidoreductase subunit A3)
- NDUFA5 (NADH:ubiquinone oxidoreductase subunit A5)
- NDUFA6 (NADH:ubiquinone oxidoreductase subunit A6)
- NDUFA7 (NADH:ubiquinone oxidoreductase subunit A7)
- NDUFA8 (NADH:ubiquinone oxidoreductase subunit A8)
- NDUFA9 (NADH:ubiquinone oxidoreductase subunit A9)
- NDUFAB1 (NADH:ubiquinone oxidoreductase subunit AB1)
- NDUFB1 (NADH:ubiquinone oxidoreductase subunit B1)
- NDUFB11 (NADH:ubiquinone oxidoreductase subunit B11)
- NDUFB2 (NADH:ubiquinone oxidoreductase subunit B2)
- NDUFB3 (NADH:ubiquinone oxidoreductase subunit B3)
- NDUFB4 (NADH:ubiquinone oxidoreductase subunit B4)
- NDUFB5 (NADH:ubiquinone oxidoreductase subunit B5)
- NDUFB7 (NADH:ubiquinone oxidoreductase subunit B7)
- NDUFB9 (NADH:ubiquinone oxidoreductase subunit B9)
- NDUFC2 (NADH:ubiquinone oxidoreductase subunit C2)
- NDUFS1 (NADH:ubiquinone oxidoreductase core subunit S1)
- NDUFS2 (NADH:ubiquinone oxidoreductase core subunit S2)
- NDUFS3 (NADH:ubiquinone oxidoreductase core subunit S3)
- NDUFS4 (NADH:ubiquinone oxidoreductase subunit S4)
- NDUFS5 (NADH:ubiquinone oxidoreductase subunit S5)
- NDUFS6 (NADH:ubiquinone oxidoreductase subunit S6)
- NDUFS7 (NADH:ubiquinone oxidoreductase core subunit S7)
- NDUFS8 (NADH:ubiquinone oxidoreductase core subunit S8)
- NDUFV1 (NADH:ubiquinone oxidoreductase core subunit V1)
- NDUFV2 (NADH:ubiquinone oxidoreductase core subunit V2)
- SDHA (succinate dehydrogenase complex flavoprotein subunit A)
- SDHB (succinate dehydrogenase complex iron sulfur subunit B)
- SDHC (succinate dehydrogenase complex subunit C)
- SDHD (succinate dehydrogenase complex subunit D)
